Organism: Xenopus tropicalis
Source: Alliance of Genome Resources disease annotations
Evidence codes: IEA electronic annotation

Associated genes (1):
- fgfr3 (fibroblast growth factor receptor 3 (achondroplasia, thanatophoric dwarfism)): implicated via orthology, IEA based on FGFR3 (Hsa)

Disease: SADDAN
A syndrome characterized by severe achondroplasia, developmental delay and acanthosis nigricans that has material basis in heterozygous mutation in the FGFR3 gene on chromosome 4p16.
Identifier: DOID:0111158
Synonyms: SADDAN dysplasia; SADDAN dysplasias; severe achondroplasia with developmental delay and acanthosis nigricans
Parent terms: is a autosomal dominant disease; is a syndrome; is a achondroplasia
